Structure: forelimb digit 2 epidermis
Species: Mus musculus
Database: Alliance of Genome Resources curated wild-type expression
Identifier: EMAPA:18074
Parent terms: part of forelimb digit 2 skin; part of forelimb digit epidermis
Aspect: anatomical structure

Genes expressed here (1):
- Daam2 (dishevelled associated activator of morphogenesis 2): (TS22, RNA in situ) PMID:15533824
